# MRK-NU-1

Organism: Homo sapiens
Source: Harmonizome dataset COSMIC Cell Line Gene Mutation Profiles
Set type: cell line
Association: gene-cell line associations by mutation of gene in cell line
Measurement: gene mutation by data aggregation

Human mammary gland carcinoma cell line, established from a 46 years old female. (BRENDA Tissue and Enzyme Source Ontology, BTO_0003679)

Genes (1255):
RBBP7, PCDH20, FAM161B, PARP14, PTGER4, BNIPL, ULK1, DISP3, DNAH8, MYOZ2, GRM3, TAOK3, FABP4, STARD8, MYO7B, OR9G1, OR52M1, FLNC, CFAP251, MC4R, FASTKD5, HLA-C, VAC14, HYCC1, FOXA1,
ECM1, TNNI3K, PDS5A, FKBP4, NAXD, LRRC66, ZW10, COL6A6, PKD1, PSORS1C2, ENAM, LINGO4, MBL2, LY75, STX11, COBL, OFCC1, FAM135A, IQSEC2, ACVR1B, UBQLN1, VGF, USH2A, FAS, UBTD1,
COL5A2, ARMCX2, AGO2, SPOPL, SRRM2, AJAP1, MYO15A, TUBGCP6, ANK1, EXOC3L4, TRPC4, TENM4, EIF6, ABCA6, PPWD1, SLC7A13, BRCC3, CEP89, DCAF8L1, ADAMTS9, GNPTAB, SERPINB13, TBC1D3F, PHF2, COG1,
ATP11C, CSF1R, OBSCN, PLCD1, MKI67, PYM1, INTS3, STAR, CADM2, POLH, RPN2, ACSL3, PM20D1, ASB8, SHOX2, ITGBL1, MED16, CWH43, FRG2C, DENND4A, LINGO1, FAN1, SLC35A4, NCAPH2, RALGAPA2,
TMEM132B, LMCD1, CYP4A11, SLC38A5, FLNB, SEMA4D, COMMD8, CACNA1A, PLCL2, NELL1, ATP6V1E2, DPP3, APOBR, POP1, HERC1, DCAF12L2, TOM1, QSER1, OR52R1, SLC9C2, TECTA, ZDHHC5, TEK, CAMTA2, EBF2,
SEMA3D, GET4, MAP3K19, MAGEE2, NAALAD2, UGT3A2, ARHGAP21, GABRA4, SCN10A, ZNF83, GNAT2, ZNF223, HMCN1, DOCK5, ELF4, MAP2, TRIML2, GRM6, TAF1L, TOP2B, NUMA1, NRIP1, DMBT1, NOS3, MYBL2,
PCDHB3, SPATA20, ADGB, RPS6KA4, SEC24A, MAP3K5, LIPF, AMPH, ITLN2, CDH1, ELMO3, CELSR2, RUBCNL, HIF1A, BTBD3, PA2G4, AGO1, ABCA8, FBXW10B, NME8, MIB1, OR1L3, STAT1, HMG20A, TBC1D8,
PLD1, SYNM, TRANK1, GALNT14, ASB4, CLRN1, MICU2, MYO1F, GPC2, PKD1L1, RNF213, SPECC1, EIF4G3, ARGFX, ZNF684, MTOR, CAND1, MYO9A, DHX33, WDR11, MUC5B, TMEM209, SUMF2, IGFBP3, FERD3L,
YPEL3, DIP2A, PPP4R3B, ZNF420, LRCH3, SIKE1, SCHIP1, SH3BP4, IQCK, WNT7A, PCDHB7, STK39, CARMIL2, DCAF11, PI4KA, MUC4, IFI44L, OR2J3, MEX3A, COXFA4, ERN2, PRAMEF1, TTN, AVEN, PFKFB3,
CFAP44, COL4A1, DCAF1, KMT2D, CLVS1, CCDC110, MAP3K1, RNF183, CYLC1, NWD2, HSPA4L, PCDHGB2, SETD2, DAOA, COL11A2, PNMA8A, FSTL5, GPR149, PHF6, ACSM1, LHCGR, FBN2, GRXCR2, INTS6L, OCA2,
ETV2, MAGEA8, PSD2, KAT8, ADGRL2, PLXNB1, NID2, MCOLN2, KCNQ3, ANKEF1, SEMA6C, EHBP1L1, FBN1, KDM5B, CELF2, SUSD3, SLC5A8, CRISPLD1, SLC35H1, SAMD9, ZSCAN30, LRP4, SYBU, REN, DNAH14,
SYCP3, GABRG1, NUP43, RASA3, PCDHGA5, AIM2, AFF2, AGPS, SAAL1, CTNNA2, RETSAT, ABCD2, SLC15A2, OSBP2, EXOSC9, VGLL1, PDE8B, DUS3L, FEV, CDK6, DST, SOS2, SNRNP200, LAMA4, SPTLC1,
TRIM27, KIAA1217, RXFP3, ABCA5, CACNA1I, RPAIN, NEUROD1, SPTBN1, PCDHB16, PCDHB2, LRWD1, FANCI, CDC42BPA, ARHGEF11, RRM2, LRRC37A3, PCDHAC2, H2BC8, KLHL35, AKAP7, P2RX2, INPP1, MRPS31, ZMYM6, ABCA12,
CUTA, EML5, COL6A5, SPIC, LRRC47, ARID1A, SUPT4H1, EEF1D, ARID3A, CREB5, ACSM2B, ZNF792, DRD5, PNPT1, DLL1, MMP14, STAT5B, ZNF492, SYNE1, ADAM9, CD1D, SCAF8, CRIM1, FMO5, CSMD1,
ARHGAP25, PRKCA, FOXP1, TBC1D1, TNRC6A, PLA2R1, DISP1, PKD2, NPHP1, CYP27C1, MYO1A, PECR, ZNHIT6, GZF1, PDE4DIP, SLITRK6, SPTBN5, CCDC18, ANKRD18A, PCDHB6, ZFP64, DUSP22, CCDC127, PREPL, HLA-G,
ZBTB1, PLEC, ZNF345, CAMK4, DYNC2H1, CACNA1C, IYD, ANKDD1A, TRIM59, LARP1B, UBXN10, TRIM54, EPB42, ANKRD13C, REPS1, F10, MYO3B, OR4E2, SCIN, SERPINB5, PAPPA, IP6K3, PRRC2B, ITPR3, MTNR1B,
ISL2, PREX1, SLC26A1, CTNNA1, MYO16, UNC13A, AIP, CBL, CIAO2B, FER1L5, ACO1, NR1I3, MBNL2, ZNF43, ADGRG7, NALCN, LRR1, SELL, HERC3, KBTBD7, NAA16, TTC31, CELA2B, NLRP10, CACNA1B,
RAP1GAP2, RFC1, ZNF875, BRD1, IARS1, PRDM2, NEK4, PLTP, DYDC1, EFCAB8, KLK14, ARAP1, VCX2, MACF1, CUX1, YIF1A, MSN, WDR12, CHRNE, GNMT, MON2, PSG9, PCDHA10, SLC9A4, DHX34,
DOCK2, ALOX15B, GAL3ST1, RPS20, DENND2A, PXDNL, KCTD14, CHRNA7, NMRAL1, LHX9, DNAH5, AZIN1, CARMIL1, RABGGTB, SPHKAP, PSME1, GLIS3, RASIP1, SNW1, TOGARAM2, CYP21A2, CSNK1G1, HSD3B1, CENPQ, HK2,
LMAN2L, CCDC88C, SLC6A2, TRIM40, LRRC7, PABPC5, ANK2, NOVA2, RRP1B, CCDC180, UNC5A, USP49, LRBA, H2AC8, SERPINI2, SLC10A1, KCNMA1, XRCC1, SERPINB12, CNKSR2, ZNF257, SNRNP70, TSC22D1, ZNF777, GRM5,
ADAMTS16, MUC19, SMARCAD1, SLC25A40, FASTK, SLC27A1, ZNF462, DPYD, ADAMTS18, SMG5, TMEM202, MED13L, USP50, CSMD3, CIBAR1, CBLB, WWC2, TRMT6, SAMD4A, LDHAL6A, LMBRD2, TAPBP, DNAH2, PTPRE, TMEM170B,
TRAK2, ZDHHC12, RASAL1, REEP5, LEPR, NLRP11, PCDHGA9, ZFYVE26, IQCH, TBXAS1, PKN1, GBP3, FAM219B, STXBP5, CCDC33, CHL1, ZNF845, SEPHS2, STOX2, KIF24, CAPN9, CHPF2, SI, F5, NXNL1,
PTGS1, AKR7A2, PXDN, VPS13B, ARHGAP29, SLC22A4, CNTNAP5, EXOC2, ZNF488, BDKRB2, PRR14L, ABCF3, LRPPRC, NAALADL2, CAMK2G, THBS3, ANKRD26, PABPC1L, MMP27, ELAC1, PEBP1, HHIP, SIPA1L2, NHSL1, SAMD9L,
IPO7, ERCC5, LTA, DNAH9, FRMPD3, CDC25A, MGAT1, ODF2, WDR90, IQSEC1, MYBBP1A, OR52J3, MUC17, CCDC136, ONECUT1, LRIT1, CREB3L2, MTUS1, PLBD2, MYH7B, DCAF6, HESX1, MUC5AC, DPP10, CFAP36,
TRERF1, PCDHB10, GOLIM4, CLCA1, TUFM, SPAG9, CUL9, DENND5A, TRIM55, DKC1, TIAM1, PDCD6IP, CSRNP1, SLITRK1, EXOC5, IFT70A, ZNF536, SNCAIP, TGFBR3, INO80, FREM3, LAMA2, FBXL19, SLC32A1, TMEM132D,
IGF2BP3, ATP12A, RSL1D1, SLC25A2, TRMT11, PCDH9, ADAMTS1, SGSH, IQCJ-SCHIP1, RIPK4, RUFY3, ITGB6, DACT1, TXK, NXPE1, AASS, KMT5A, ZXDA, DNAJC9, PCDHB12, KLC4, GPR137B, PPP1R3A, SLC7A6, BNC2,
GNGT1, PCDHA1, DDX12P, PCDH18, KLHL31, DOCK4, CRB1, KALRN, GAS2, CR1L, TCP11, ZNF236, NUP155, WDFY1, HSF2, CPPED1, SHROOM3, FTH1P19, AIFM1, AKAP13, ZFHX4, CACNA2D3, FLOT2, ANK3, MYBPH,
CDH12, ZNF254, SLCO1B1, CHPF, ARMC3, SNRK, ACAD8, SAA1, TRIM68, CCDC15, CDC27, JKAMP, VCX3B, ATP2B4, UNC119, PHF3, KCNB2, ANKRD17, GPR83, TNS3, BRWD3, ZFX, PTGES3L-AARSD1, SPEF2, TEX30,
LAMB2, MYORG, DHTKD1, KRT1, EFHB, PHACTR1, AKAP9, PLA2G4F, ITGA2, AGMO, CHSY3, PLEKHN1, HELB, ZSCAN29, MFAP3L, HOXD11, CEP350, PCLO, CHD4, EMCN, ST8SIA1, PGP, MAGEB5, KPNA2, LRCH2,
CWC22, SPIN4, TICAM1, USP43, SLIT3, ANKS3, CST2, GRIN2A, USP13, LIG1, MAPKAPK3, CRIP3, RHCE, ANKRD62, SCN2A, LAMC2, ADAM23, CR2, GGA1, USP8, NRG3, VIP, CD47, SIPA1, VCX,
CILP2, SLC7A2, PNN, FRG1BP, CUL1, TRIM47, SLC43A2, ETV1, CLDN15, TXNRD3, BRWD1, GOLGA6A, PTPRB, METTL1, UNC79, RPL11, IFI30, MYH10, POLQ, STEAP2, SMOX, SSX1, BRD8, UBASH3A, DCLK2,
NIPSNAP2, CEMIP2, EAF2, FOXK1, PHLDB2, NID1, DGCR6, KLB, UBTF, HELZ2, ASB13, PASK, SYNE2, SCN4A, ITGA11, SHE, IRF2, ASTN2, DYSF, KIF26B, KIF27, OSMR, TMC7, PCDHA12, HDAC7,
LRP12, TUBB8, DLGAP4, PCDH15, ZNF600, FRAS1, PPAN-P2RY11, TNRC6C, ALMS1, PDE3A, ADH1A, TLR2, KRT3, IGHV1OR21-1, UCKL1, CCDC144BP, DLL4, TMPRSS13, HACD4, FLOT1, KLKB1, BRCA2, BIRC6, CLN6, PRMT7,
BRD9, WDR19, CNTN4, ZNF841, IGFALS, DMD, KCNS2, OLFM2, DYRK3, OR2T27, RBM34, FMN2, NPFFR2, NAV3, MAML2, NLRP7, NOXA1, ZNF541, RDH14, ZFAND2B, ADAM32, PIK3C2B, HSPD1, COL3A1, MCF2,
WDR62, VCAN, ERICH6B, ACOT2, DNAAF11, ALDH16A1, KIAA1210, RYR2, SETBP1, CIITA, ERBIN, DPY19L1, TEX10, FHIP2A, ADAMTS6, CYP2A13, SEC11A, B3GALT5, ROS1, LGSN, VWF, TSPAN13, TLN2, HPS5, TCEANC2,
NDST2, OR2T12, IFIT1, UBE2C, CACNG8, ASPM, TRPA1, EGFLAM, MYH3, NUP160, CAPRIN2, DGKD, MSH6, DNAH11, LILRA5, CEP250, VSTM5, CASZ1, ITGA7, MUC16, GATAD2A, CERT1, RHBG, NEB, PARD3B,
LRRC4C, SIGLEC12, MAEA, CEP76, KIF18B, TAF3, ARHGEF26, EXOSC10, ENSA, TMEM131, FASN, CELSR3, EFCAB6, SMC2, RP1, PRAMEF2, UNC13C, SLC9A1, TLR3, DHODH, ZNF610, ZNF700, NUP133, ADCK5, SLC38A1,
FZD10, SMARCAL1, ZKSCAN1, CDHR5, PRUNE2, MYBPC1, STRN4, ZNF780B, FAM162B, TNFAIP2, FSIP2, VPS13A, GOSR1, ACTRT1, ZNF891, CNOT2, NAPSA, MS4A1, FAM24A, ZCWPW1, SPATA18, DHFR2, FGFR1, SULF1, CLVS2,
OR2A5, LSS, GRPR, RSPH4A, SBNO1, HSPA8, SCAF1, GRXCR1, EIF4A2, WDR17, ZNF407, LYST, RAB26, ZDHHC13, FIGN, RAPGEF1, HERC2, ZFYVE28, MPPED1, PCDHA6, CPNE8, FKBP5, GLRA2, COL20A1, MTMR6,
PCDHGB3, TACC2, SLC26A8, TTC29, CNTN3, ARHGDIG, WDR59, PWWP2B, PKNOX2, GPLD1, ABCC4, NOTCH2, FHDC1, SLC16A10, TSPO2, RRAGB, MAP4K5, SLC29A2, CCDC74A, CACNA1H, GRK6, RPL13, SLC39A10, DNMT3A, DAPP1,
EIF2D, DBR1, PSG6, CKMT2, TREM1, ANXA9, CFAP144, SNX7, HOOK1, UPK3A, ADCY1, PTPA, OR2T33, HIVEP1, WAPL, GSK3B, F2, KDR, CDH17, OR8H1, CEP128, SLC6A20, MLKL, DPM1, RASAL2,
CFAP46, PLA2G4E, ZNF106, ZSCAN10, SLC12A1, COL4A4, IQGAP2, ATP1A4, OSBP, L3MBTL3, ZNF497, GRB7, HNRNPA1P16, SPDYE4, SRC, SLC25A21, COL9A1, CCDC97, RBM28, TMEM74, URGCP, TTC1, DEFB118, METTL17, PPFIBP1,
LAMA5, DOCK9, ASH1L, TMPRSS5, CEP170, CPA2, ZNF41, CHIA, USP53, OVCH2, TRIM3, NAIP, VPS18, IL37, GPC3, LGR6, CNGB3, ZNF398, DAB2IP, TTC12, IFNLR1, ARHGAP15, CCDC138, YY1AP1, FAM161A,
DCAF4L2, HYAL3, UGT1A10, P4HB, DMXL1, GKAP1, AOC3, ARMCX4, FAM193A, CHAD, FRMD7, CDHR2, PITPNC1, PRRC1, SLC4A5, ABCA10, DNAJC1, PCNT, OXCT2, FAT1, RECQL5, EXOC6, SVEP1, CACHD1, PKHD1,
HIF3A, INSYN2A, FAM120A, FANCB, GABRA6, CRLF1, NPTX1, ABCB5, PEX12, SH3GL2, CYP2A7P1, BARHL1, SECISBP2, CNOT10, SIPA1L1, KIAA0408, RHOXF1, RASGRF2, NUP210, ERBB2, ADGRV1, HMGB4, RIMKLB, MLXIPL, MLH1,
CACNA1G, CD248, ZNF517, ZFHX3, PTPN13, ITIH5, SLC14A2, PFDN6, POM121, PRR25, BPNT1, MAPK6, DSG4, NOSTRIN, GLRX2, SASH1, NIF3L1, WDR73, CYP3A43, PKM, OTUD7B, TRIM63, ZNF276, KIAA0319L, TET1,
LMTK2, LYPLAL1, KIF1B, OR2T11, HEATR6, ZCCHC4, GOLGA1, ATP2A2, SH3RF2, FAM153B, FGF23, DNAH17, CIB1, MDGA2, BIRC2, CKAP5, PITPNB, FNDC7, COQ8A, STAMBPL1, SLC16A1, JMJD1C, CLEC4C, MTERF1, ABCC10,
TNK1, NEDD4, ZNF93, COL22A1, TPR, DPY19L3, DNHD1, BEND6, SUGP2, RFPL4B, CEP68, SGCA, ETS2, KLRK1, EMC2, UBC, TBCK, XDH, ZNF10, SMG1, SUCLG1, DNAJC12, KPNA1, CHD5, SLC2A2,
DNAH7, IFNA16, SACS, ABCA7, KDM4C, OR10A7, OR5C1, MYH15, P2RY11, ROBO2, ZNF280C, HEATR5A, FAM180A, P2RY1, PRCP, ITGA4, ZNF677, HYDIN, CLCA4, CCDC144A, NR2C1, ZFP36L2, MROH1, PAPPA2, SRCAP,
GPR156, AFF1, KAT2B, KLF6, GRID1, NINJ2, PCDHA4, AARSD1, CTU1, RABEP1, TNIK, PRPF38B, OR8D4, LRP1, STARD7, PDK4, EPS15, GOLGA2, MVK, PPP1R3C, FNTA, VWA5B1, FAM204A, TRIM22, PCSK5,
PPP1R13B, TCF21, DAAM1, KDSR, EVX2
